# RNA polymerase III

Organism: Homo sapiens
Source: Harmonizome dataset CM4AI U2OS Cell Map Protein Localization Assemblies
Set type: biological term
Association: protein-biological term associations from integrated AP-MS interactions and IF imaging
Measurement: association by data aggregation

Genes (9):
- GPN3 (GPN-loop GTPase 3)
- POLR1D (RNA polymerase I and III subunit D)
- POLR2E (RNA polymerase II, I and III subunit E)
- POLR2H (RNA polymerase II, I and III subunit H)
- POLR2L (RNA polymerase II, I and III subunit L)
- POLR3D (RNA polymerase III subunit D)
- POLR3F (RNA polymerase III subunit F)
- POLR3K (RNA polymerase III subunit K)
- RECQL5 (RecQ like helicase 5)
